GO term: mitochondrial fusion
Species: Aspergillus nidulans FGSC A4
Database: Gene Ontology annotations
Description: Merging of two or more mitochondria within a cell to form a single compartment.
Identifier: GO:0008053
Synonyms: mitochondrion fusion
Parent terms: is a mitochondrion organization; is a organelle fusion
Child terms with annotated genes: mitochondrial outer membrane fusion (3); mitochondrial inner membrane fusion (1)
Aspect: biological process
Evidence codes: IBA biological aspect of ancestor; IEA electronic annotation

Genes annotated directly (3):
- ANIA_06897 (mitofusin): involved in, IBA
- ANIA_01093 (dynamin-related GTPase MGM1): involved in, IBA; IEA
- ANIA_01912 (putative dynamin GTPase): involved in, IBA

Further genes annotated to more specific terms (1):
ANIA_08248
